# Aplasia/Hypoplasia of the cerebellar vermis

Organism: Homo sapiens
Source: Enrichr library DisGeNET
Set type: genes associated with a disease
Resource: https://www.disgenet.org

Genes (21):
- AIPL1 (AIP like 1 HSP90 co-chaperone)
- CEP290 (centrosomal protein 290)
- CRB1 (crumbs cell polarity complex component 1)
- CRX (cone-rod homeobox)
- GDF6 (growth differentiation factor 6)
- GUCY2D (guanylate cyclase 2D, retinal)
- IFT140 (intraflagellar transport 140)
- IMPDH1 (inosine monophosphate dehydrogenase 1)
- IQCB1 (IQ motif containing B1)
- KCNJ13 (potassium inwardly rectifying channel subfamily J member 13)
- LCA5 (lebercilin LCA5)
- LRAT (lecithin retinol acyltransferase)
- NMNAT1 (nicotinamide nucleotide adenylyltransferase 1)
- PCYT1A (phosphate cytidylyltransferase 1A, choline)
- RD3 (RD3 regulator of GUCY2D)
- RDH12 (retinol dehydrogenase 12)
- RPE65 (retinoid isomerohydrolase RPE65)
- RPGRIP1 (RPGR interacting protein 1)
- SPATA7 (spermatogenesis associated 7)
- SPECC1L (sperm antigen with calponin homology and coiled-coil domains 1 like)
- TULP1 (TUB like protein 1)
